Urinary Retention
Homo sapiens, Harmonizome dataset CTD Gene-Disease Associations

Inability to completely empty the urinary bladder during the process of urination. (Human Phenotype Ontology, HP_0000016)

Link: http://ctdbase.org/detail.go?type=disease&acc=MESH:D016055
Set type: disease
Association: gene-disease associations by manual literature curation
Measurement: association by literature curation

Genes (328):
EDN1 CYP3A4 FOS PRL ABCB1 CYP2D6 SLC22A2 DRD2 BDNF CASP3 BCL2 TAC1 MAPK1 TNF MAPK3 CAT BAX HTR2C DRD3 KCNH2 DRD1 CYP2C19 HTR1A HTR2A SLC6A4
CREB1 POMC HMGCS1 PDYN GABRA1 NR3C1 PENK CRH IL10 GSK3B CTNNB1 NPY OPRM1 EGR1 RELA AKT1 IL6 SOD1 SLC6A3 TH FAS RGS4 CYP1A2 IL2 TAGLN
KCNJ6 DDIT3 MAPK14 GRIA2 GNAI2 GFAP JUN IL1B GAD1 SOD2 NFKB1 MAOA GSTP1 AVP NR1I2 IL4 GAD2 CYP2C9 DUSP1 VEGFA MAOB DBH FABP1 HOMER1 COMT
BCL2L1 CALCA GABRG2 PPP3CA NUPR1 UGT1A1 SLC2A3 CALM2 FOSB CYP2C8 SREBF1 ARC S100A9 PRKACA GRM1 PPP1R1B NOS2 INHBE PER2 SERPINA3 SCD GDPD3 KCNJ3 IFNG CYP3A5
HSPA8 CNR1 SGK1 TP53 MAPK8 EGR3 GRIN2A INS GRIN2B MBP PER1 EGR2 NR0B2 NFKBIA ABCG2 GAL CDK5 GRIA1 MAP2 CXCL10 GRIN1 AGT PRKCE NOS1 NR4A1
PRKCB CAMK4 CCL3 FNDC4 ADRA1D CAMK2A COL1A1 ACHE ASNS SLC17A6 GRIK2 CCL2 CCND1 DEPP1 ADRA1B WIPI1 HTR3A GSTM1 KCNJ5 OPRK1 JUNB ADORA2A GPX1 CCL5 NPPA
LSS F3 AP1S1 OXT HSPA1A CDKN1A ST13 PTGS1 REN GSK3A GCNT2 PARP1 DBN1 DLAT INHA ADRA1A SLC18A2 GDNF APP BCL2L11 PVALB NR3C2 ABCC1 DRD4 TPI1
SNAP25 BAK1 HSF1 FGF2 FASLG TFRC PDE4B NTRK2 CKB GRM5 MPO CREM IGF1 TIMP1 ALDH1A1 HRH1 RELN GRIA3 SLC22A1 SCARB1 TAAR1 GABRB3 FASN CXCL8 PRLR
LHB NCAN GRIN3B GNAS LPIN1 GABRD SULT2A1 ADORA1 ATP6V1B2 SLC6A2 SYP IGFBP5 F2 MMP9 NR1I3 CASP8 EPHX1 PPP2R2A GABRA4 SLC1A3 NFKB2 HDC EFNB1 PLA2G4A LDLR
GLUL TGFB1 S100A8 LIPC PRKCZ NTS CAMKK2 GPX2 RAPGEF4 NDUFV2 NGFR PLCB1 BBC3 STAT3 ADRB1 ISLR OPRL1 TGFBR3 NGF CCK IL1A MEF2A SLC22A7 MYC TEX261
CYP4F3 FOSL2 MKNK2 CFLAR LDHB PLAT IGF2 KRT8 ABCC3 MARCKS CYP19A1 PTGS2 SLC22A3 LEP GAP43 JAK1 ICAM1 CXCL2 CHRM4 MCL1 DDC VLDLR STRIP2 SNCA UGT2B7
GNAQ GHR TTR CES1 PLCD4 FADS2 GADD45A CRHR1 NEFH DCAF8 MAP1A CDKN1B SLC1A2 ATF4 CAMK2D CCKBR TNFSF10 ALDOA DNAJC5 HTR7 MSMO1 SLC10A1 UGT2B17 PLTP EIF2S1
ASAH1 ADAM1A CSNK2A1 AIFM1 IL23A PPARG PIK3R2 CYP2B6 FGFR1 NR2F2 NUCLEOLIN ALPP NR4A2 CYCS CTSL ABCC4 SREBF2 EIF5A LYN CYP4F2 ATF3 TENT5C SERPINE1 CEACAM1 BIK
VASP TRH GRK6
